# (3R)-hydroxyacyl-[acyl-carrier-protein] dehydratase activity

Organism: Gallus gallus
Source: Gene Ontology annotations
Aspect: molecular function
Evidence codes: IEA electronic annotation

Catalysis of the reaction: a (3R)-hydroxyacyl-[acyl-carrier-protein] = a (2E)-enoyl-[acyl-carrier-protein] + H2O.

Genes annotated directly (1):
- FASN (fatty acid synthase): enables, IEA

Identifier: GO:0019171
Synonyms: 3-hydroxyacyl-[acyl-carrier protein] dehydratase activity; 3-hydroxyacyl-ACP dehydratase activity
Parent terms: is a hydro-lyase activity
